# regulation of systemic arterial blood pressure

Organism: Mus musculus
Source: Gene Ontology annotations
Aspect: biological process
Evidence codes: IBA biological aspect of ancestor; IEA electronic annotation; IGI genetic interaction; IMP mutant phenotype; ISO sequence orthology

The process that modulates the force with which blood travels through the systemic arterial circulatory system. The process is controlled by a balance of processes that increase pressure and decrease pressure.

Genes annotated directly (13):
- Postn (periostin, osteoblast specific factor): involved in, ISO; IEA
- Gja5 (gap junction protein, alpha 5): acts upstream of or within, IMP PMID:10747000
- Plcb3 (phospholipase C, beta 3): acts upstream of or within, ISO PMID:18468998
- Kcnk6 (potassium inwardly-rectifying channel, subfamily K, member 6): acts upstream of or within, IMP PMID:21876070
- Adm (adrenomedullin): involved in, IBA; IEA; ISO
- Ddah1 (dimethylarginine dimethylaminohydrolase 1): involved in, IMP PMID:21493890
- Ncald (neurocalcin delta): acts upstream of or within, IMP PMID:23088492
- Slc4a5 (solute carrier family 4, sodium bicarbonate cotransporter, member 5): acts upstream of or within, IMP PMID:22082831
- Klk1b1 (kallikrein 1-related peptidase b1): acts upstream of or within, IMP PMID:11226291 | involved in, IBA
- Ar (androgen receptor): acts upstream of or within, IGI with Snta1 PMID:18468998
- Gsk3a (glycogen synthase kinase 3 alpha): involved in, IMP PMID:20516643
- Fshr (follicle stimulating hormone receptor): acts upstream of or within, IMP PMID:18599597
- Adamts16 (ADAM metallopeptidase with thrombospondin type 1 motif 16): involved in, ISO; IEA

Genes annotated directly: involved in, IBA (15):
Egfbp2, Klk1b24, Klk1b22, Klk1b9, Klk1b8, Adm2, Klk1b16, Klk1b26, Klk1b11, Klk1b3, Klk1b21, Klk1b27, Klk1, Klk1b4, Klk1b5

Further genes annotated to more specific terms (106):
Arhgap42, Apln, Avpr2, Or51e2, Drd3, Agt, Ren1, Adrb1, Bmpr2, Nppb, Nkx2-1, Ier3, Mecp2, Avp, Mrgprd, Tac4, Gpr37l1, F2r, Edn3, Avpr1a, Agtr1b, Piezo2, Asic2, Adra1a, Spx,
Mme, Adrb3, Prep, Ace2, Nav2, Kcnn4, Adra1b, Rrad, F2rl1, Ndst2, Kl, P2rx2, Calca, Rps6ka2, Corin, Adrb2, Atp6ap2, Nmu, Camk2n1, Crh, Nr2f2, Tnf, Agtr1a, Tpm1, Nox1,
Ptpn1, Mcpt4, Serpinf2, Ahr, Sucnr1, Tac1, Rhoa, Trpv1, Pde1c, Ace3, Comt, Bbs4, Ednrb, Nos3, Edn1, G6pdx, Eng, Cpa3, Wnk1, Tacr1, Adra1d, Smtn, Cyp11b2, Ren2, Adora1,
Nr3c2, Kdr, Kcnk3, Avpr1b, Prcp, Agtr2, Edn2, Chrm3, Hsd11b2, Ace, Rasl10b, Drd5, Ece1, Nppa, Nedd4l, Lvrn, Tnni3, Mas1, Rarres2, Ntsr1, Cartpt, Slc2a5, Cyba, Drd2, Sod2,
Anpep, Enpep, Cd36, Cyp2j5, Manf, Chrna7

Identifier: GO:0003073
Parent terms: is a regulation of blood pressure
Child terms with annotated genes: nervous system process involved in regulation of systemic arterial blood pressure (23); regulation of systemic arterial blood pressure mediated by a chemical signal (62); renal system process involved in regulation of systemic arterial blood pressure (9); positive regulation of systemic arterial blood pressure (27); negative regulation of systemic arterial blood pressure (35); regulation of renin secretion into blood stream (6)
